Organism: Mus musculus
Source: NCI-Nature Pathway Interaction Database, Enrichment Map gene sets
Note: members projected from human orthologs

Genes (11):
Acvr1, Amh, Amhr2, Bmp7, Bmpr2, Fkbp1a, Smad1, Smad4, Smad5, Smad9, Tlx2

Pathway: ALK2 signaling events
